GRIP1
Homo sapiens, Harmonizome dataset Pathway Commons Protein-Protein Interactions

glutamate receptor interacting protein 1. This gene encodes a member of the glutamate receptor interacting protein family. The encoded scaffold protein binds to and mediates the trafficking and membrane organization of a number of transmembrane proteins. Alternatively spliced transcript variants encoding different isoforms have been described. [provided by RefSeq, May 2010] (NCBI Entrez Gene Database, 23426)

Link: http://www.ncbi.nlm.nih.gov/gene/23426
Set type: interacting protein
Association: protein-protein associations from low-throughput or high-throughput protein-protein interaction data
Measurement: association by data aggregation

Genes (254):
NF1, SH3RF3, YWHAZ, CBL, CPVL, EFNA5, PTPN14, AP2A1, THRA, GRIA3, MPDZ, GIGYF1, R3HDM2, HDAC4, SIPA1L1, NAV1, YWHAQ, CNTROB, R3HDM1, CDK16, AGAP3, ECPAS, RADIL, RAF1, TCHP,
TBC1D22A, EIF4E2, RICTOR, GRIK2, CEP170, PARP8, BRAF, PKP4, GRIA1, USP54, PRKD2, SMAD3, ESR1, PSMB9, SMAD2, FLII, AMOT, CREBBP, GRIPAP1, NELFA, RASAL2, MTMR12, BAIAP2, SAMD4B, RXRA,
CCP110, TJP2, PRLHR, GIGYF2, NELFB, UBE2I, CARM1, TSC2, STAM, MOB1A, VIPAS39, UBC, ARAF, MAP2K1, RXRB, PPFIBP1, CYLD, KLC2, PPARG, NCKIPSD, KIF1C, GRIK1, RTKN, PRKCB, PRKCG,
LIMD1, SACK1B, DMTN, TBC1D22B, MAGI1, NCOA3, MTREX, TTC28, CPAP, EXO1, NR2F1, EHMT2, LATS2, PIK3C2A, CSPG4, PLEKHG1, VDR, CYFIP2, SH3RF1, WNK1, GRIK3, KLC4, PLEKHA7, PKP2, BLTP3B,
RALGPS2, KIF1B, DENND4A, DENND1A, NUMBL, TBC1D1, FOXO3, PPM1H, MAST2, MARK3, NINL, CEP85, SMURF1, STXBP4, ABLIM1, TP53BP2, PTPN13, SRGAP2, AMPD2, KIAA1549, AP2A2, YWHAB, SIPA1L2, PDZD11, NCKAP1,
GAPVD1, CSPP1, EIF4ENIF1, CDC42EP1, MARK1, H3C2, LMO7, TANC2, IRS2, PPP2R5D, CCDC6, EFNB1, MIPOL1, CDK17, NCOA1, CLASP2, GARRE1, FUBP3, ARHGEF2, GRM7, YWHAG, LARP1, TNRC6B, GRIA2, CDC25C,
PAK4, MARK2, NCKAP5L, NIN, AP2B1, CLASP1, ZFP36L2, PALS1, PFKFB2, RAB11FIP2, CDK18, ZCCHC8, EDC3, PICK1, HDAC7, LUZP1, YWHAE, KANK2, VPS33B, MAP2K2, PRMT1, KSR1, AR, TBK1, IRS4,
JUN, AP2M1, NOTCH1, CRTC3, NADK, REEP4, DDX6, ENTR1, PUM1, CCDC85C, SHKBP1, LIN7C, GPR37, DOCK11, SIPA1L3, PPFIA1, TRIM32, EPB41L3, BAD, YWHAH, HDAC5, JCAD, LRRFIP1, AMOTL1, PPP1R13B,
OFD1, STK3, SSX2IP, EFNB2, USP8, TBC1D4, TPD52L1, SH3PXD2A, PRKCA, RAB11FIP1, NME7, PATJ, HDAC1, HGS, NCOA6, NOTCH2, CRTC2, MAP3K2, CEP192, PLEKHA5, EP300, MPHOSPH9, CEP72, RBM15, LIMA1,
GRM3, IRF3, ANAPC1, RAPGEF6, TBKBP1, LZTS2, SORBS2, SHROOM3, TES, KIAA0930, CGN, TJP1, PHLDB2, GRIA4, DENND4C, PARD3, CTNNB1, SAMD4A, SORBS1, KIAA1671, ZYX, NR3C1, PLEKHA1, TBC1D5, CEP170B,
SPICE1, CAMKK1, AP2S1, PI4KB
